cysteine-type peptidase activity
Aspergillus nidulans FGSC A4, Gene Ontology annotations

Catalysis of the hydrolysis of peptide bonds in a polypeptide chain by a mechanism in which the sulfhydryl group of a cysteine residue at the active center acts as a nucleophile.

Identifier: GO:0008234
Parent terms: is a peptidase activity
Child terms with annotated genes: cysteine-type endopeptidase activity (9); cysteine-type deubiquitinase activity (26); pyroglutamyl-peptidase activity (1); deSUMOylase activity (2); cysteine-type exopeptidase activity (2)
Aspect: molecular function
Evidence codes: IBA biological aspect of ancestor; IEA electronic annotation

Genes annotated directly (1):
- ANIA_06399 (C1 family peptidase): enables, IBA

Genes annotated directly: enables, IEA (6):
ANIA_02689, ANIA_08192, ANIA_10456, ANIA_10513, ANIA_11632, atg4

Further genes annotated to more specific terms (33):
- ANIA_06354 (putative ubiquitin-specific protease UBP12)
- ANIA_07637 (uncharacterized protein)
- ANIA_04784 (OTU family ubiquitin thioesterase)
- ANIA_08067 (uncharacterized protein)
- ANIA_02507 (ubiquitin carboxyl-terminal hydrolase)
- creB (protein creB)
- ANIA_10722 (ubiquitin-specific protease UBP2)
- ANIA_02267 (ubiquitin C-terminal hydrolase family protein)
- ANIA_03882 (caspase family protein)
- ANIA_04458 (mRNA splicing protein SAD1)
- ANIA_03453 (ubiquitin C-terminal hydrolase 37)
- ANIA_02503 (caspase family protein)
- ANIA_06164 (putative ubiquitin C-terminal hydrolase)
- ANIA_00173 (OTU domain-containing protein)
- ANIA_05186 (mRNA-binding ubiquitin-specific protease UBP3)
- ANIA_00927 (putative 26S proteasome-associated ubiquitin C-terminal hydrolase)
- ANIA_06913 (ubiquitin-specific protease UBP1)
- bimB
- ANIA_00871 (GPI-anchor transamidase)
- ubp16
- ANIA_11102 (ubiquitin-specific protease UBP6)
- palB
- ANIA_08074 (putative MATH and UCH domain protein)
- ANIA_03449 (ubiquitin-specific protease OTU1)
- ANIA_07422 (ubiquitin-specific protease UBP14)
- ANIA_09200 (uncharacterized protein)
- ANIA_07491 (ubiquitin carboxyl-terminal hydrolase)
- ANIA_11218 (uncharacterized protein)
- ANIA_03711 (putative ubiquitin C-terminal hydrolase Ubp8)
- ANIA_05638 (deubiquitinase OTU2)
- ANIA_02072 (putative ubiquitin C-terminal hydrolase)
- casA
- ANIA_03943 (putative pyroglutamyl peptidase type I)
